GO term: regulation of heart contraction
Species: Macaca mulatta
Database: Gene Ontology annotations
Description: Any process that modulates the frequency, rate or extent of heart contraction. Heart contraction is the process in which the heart decreases in volume in a characteristic way to propel blood through the body.
Identifier: GO:0008016
Synonyms: regulation of cardiac contraction
Parent terms: is a regulation of blood circulation
Regulates: regulates heart contraction
Child terms with annotated genes: regulation of the force of heart contraction (10); regulation of heart rate (63); negative regulation of heart contraction (7); positive regulation of heart contraction (16); regulation of cardiac muscle contraction (49); cardiac conduction (46); regulation of cardiac conduction (18)
Aspect: biological process
Evidence codes: IBA biological aspect of ancestor; IEA electronic annotation

Genes annotated directly (1):
- A0A5F8APL3: involved in, IBA

Genes annotated directly: involved in, IEA (9):
ATP1A2, ATP1A4, ATP2A3, CAV3, CHRM2, DMPK, KCNE5, S100A1, TNNT2

Further genes annotated to more specific terms (104):
ABCC9, ACE, ACE2, ADM, ADM2, ADM5, ADRA1A, ADRA1B, ADRB1, ADRB2, ADRB3, AGT, AKAP9, ANK2, ATP1A1, ATP1A3, ATP1B1, ATP2A1, ATP2A2, ATP2B1, ATP2B2, ATP2B3, ATP2B4, BMP10, CACNA1C,
CACNA1D, CACNA2D1, CACNB2, CALM1, CALM2, CALM3, CASQ2, CLIC2, CTNNA3, CXADR, DLG1, DMD, DSC2, DSG2, DSP, EDN1, EDN2, EDN3, EDNRA, EDNRB, EHD3, FKBP1A, FKBP1B, FPGT, GCH1,
GJA5, GJC1, GJD3, GPD1L, GRK2, GSTM4, HCN4, JPH1, JPH2, JPH3, JPH4, JUP, KCNA5, KCND3, KCNE3, KCNE4, KCNH2, KCNH6, KCNJ2, KCNJ5, KCNQ1, MRPS6, MYH6, MYL2, MYL3,
MYL4, NOS1, NPPA, P2RX4, PKP2, RANGRF, RGS2, RNF207, RNLS, RYR2, SCN10A, SCN1B, SCN2B, SCN3B, SCN4B, SCN5A, SCN8A, SCN9A, SLC1A1, SLC8A1, SLC9A1, SMAD7, SRC, SRI, TGFB2,
TMEM65, TNNI3K, TRPM4, ZC3H12A
